NPC1L1 (Homo sapiens): relations recorded in curated interaction databases

NPC1L1 interacts with HNF1A (BIND) [PMID 14988562]; LGR4 (BioGRID) [PMID 24639526]; MYC (IntAct) [PMID 21150319].